Organism: Mus musculus
Source: Gene Ontology annotations
Aspect: cellular component
Evidence codes: IBA biological aspect of ancestor; IEA electronic annotation; IMP mutant phenotype; ISO sequence orthology; ISS sequence or structural similarity

Genes annotated directly (2):
- Fnta (farnesyltransferase, CAAX box, alpha): part of, ISS; IBA; ISO; IEA; 1 more
- Pggt1b: part of, IMP PMID:21266780; IEA; ISS; IBA; 1 more

GO term: CAAX-protein geranylgeranyltransferase complex
A heterodimeric enzyme, composed of an alpha and a beta subunit. Participates in the post-translational C-terminal modification of several small GTPases, allowing their targeting to the membrane.
Identifier: GO:0005953
Parent terms: is a intracellular protein-containing complex; is a transferase complex
